# RNF40

Organism: Homo sapiens
Source: miEAA, miRTarBase mature

microRNAs (95):
hsa-miR-4738-3p, hsa-miR-2861, hsa-miR-6751-5p, hsa-miR-6824-5p, hsa-miR-7704, hsa-miR-6804-5p, hsa-miR-4492, hsa-miR-4683, hsa-miR-3151-5p, hsa-miR-5010-5p, hsa-miR-615-5p, hsa-miR-6756-5p, hsa-miR-1270, hsa-miR-6752-3p, hsa-miR-6881-5p, hsa-miR-92a-3p, hsa-miR-6797-3p, hsa-miR-6762-5p, hsa-miR-522-3p, hsa-miR-5196-5p, hsa-miR-4525, hsa-miR-5787, hsa-miR-655-5p, hsa-miR-6845-5p, hsa-miR-6724-5p,
hsa-miR-4278, hsa-miR-541-3p, hsa-miR-1264, hsa-miR-6842-5p, hsa-miR-6769a-5p, hsa-miR-6835-5p, hsa-miR-762, hsa-miR-34a-5p, hsa-miR-186-5p, hsa-miR-6748-5p, hsa-miR-4802-5p, hsa-miR-296-5p, hsa-miR-6766-5p, hsa-miR-620, hsa-miR-539-5p, hsa-miR-4747-5p, hsa-miR-7854-3p, hsa-miR-6813-5p, hsa-miR-5001-5p, hsa-miR-331-3p, hsa-miR-6789-5p, hsa-miR-769-5p, hsa-miR-5186, hsa-miR-6515-5p, hsa-let-7b-5p,
hsa-miR-654-5p, hsa-miR-6076, hsa-miR-4701-3p, hsa-miR-6794-5p, hsa-miR-92a-2-5p, hsa-miR-1252-5p, hsa-miR-5680, hsa-miR-4707-3p, hsa-miR-6134, hsa-miR-4505, hsa-miR-4716-3p, hsa-miR-1249-5p, hsa-miR-6797-5p, hsa-miR-6803-5p, hsa-miR-651-3p, hsa-miR-7110-5p, hsa-miR-6769b-5p, hsa-miR-6890-5p, hsa-miR-6773-5p, hsa-miR-3179, hsa-miR-4472, hsa-miR-6761-3p, hsa-miR-4498, hsa-miR-1226-3p, hsa-miR-6732-5p,
hsa-miR-185-3p, hsa-miR-450a-1-3p, hsa-miR-128-1-5p, hsa-miR-6752-5p, hsa-miR-6736-5p, hsa-miR-4447, hsa-miR-4641, hsa-miR-7150, hsa-miR-1229-3p, hsa-miR-3920, hsa-miR-1262, hsa-miR-128-2-5p, hsa-miR-3202, hsa-miR-27a-5p, hsa-miR-224-3p, hsa-miR-3919, hsa-miR-6085, hsa-miR-6805-5p, hsa-miR-4694-3p, hsa-miR-1227-5p
